Organism: Candida tropicalis MYA-3404
Source: Gene Ontology annotations
Aspect: biological process
Evidence codes: IEA electronic annotation

Genes annotated directly: acts upstream of or within, IEA (221):
YAK1, CZF1, HEX3, CDC19, RAV2, KAR3, RIM8, SUV3, CSH3, PTC1, BRE1, FGR23, CTRG_03152, CSC25, SNT1, DIP2, YKT6, CTRG_03204, FAS2, AFT2, CTRG_03079, CSR1, KEX2, FGR41, ESS1,
SNF2, RAS1, POB3, GOA1, FGR39, SSU81, FGR3, POP2, CCN1, HOG1, SSK1, CTRG_05586, STE23, ERG1, CTA4, ZCF29, SIT4, GPI7, DFG5, VID27, AHR1, HYM1, CTRG_02518, ECM4, CTRG_04074,
NOT5, VAC8, SMC5, SPT6, NOT4, MHP1, IAH1, VMA7, ESC4, FGR32, HGC1, CHK1, YTM1, IRS4, RAS2, SWI1, SET3, DCK1, RVS161, FCR1, BNI4, RGD1, APM1, MNS1, TEA1,
ECM25, VPS16, BRG1, KIP4, CPH1, CTRG_04985, ERG5, SUR7, VAC7, MYO5, CTRG_03885, RCK2, SKN7, CDS1, ASC1, SOG2, CWT1, CHO1, WAL1, GIR2, CRZ1, CEK1, HDA1, CTRG_05438, VPS52,
CTRG_02408, FGR2, CPP1, CDC39, TPK2, MOB2, ENO1, STE13, ERG13, MRP2, BCY1, TPI1, OLE1, MKC1, NOC2, ROB1, SHE3, GPA2, PSD1, GUP1, FGR34, FGR47, KRE5, HGT12, FGR29,
ADR1, SHA3, CTRG_02770, FGR16, CTRG_05905, TAC1, CTRG_03141, MTS1, PPR1, CDC24, CTRG_01371, SIN3, FLO8, RNR1, CCT8, NBN1, RDI1, ASH1, VPS34, FAB1, CYR1, VPS21, SPT5, SSY1, TEC1,
ARP2, NIK1, BNA4, ECM29, CTRG_04096, CTRG_05175, TPS1, RSR1, LPD1, NRG1, UME6, ZCF11, MAL2, CDC42, CLA4, RIM101, CBK1, BMH1, RFG1, CTRG_00600, DDR48, KIC1, VPS41, BNI1, CAS4,
FGR15, SNQ2, RVS167, FGR12, SNF4, GPR1, CTRG_01783, SRV2, VPS11, NAG1, CTRG_03278, PIN4, GCN4, CSI2, PHHB, FGR27, TFG1, CDC5, CTRG_03139, IPT1, UBR1, MNN2, SUN41, MNN9, FCY2,
CTRG_05447, DAC1, PEP7, YVH1, DCK2, PEP8, FGR10, PTC8, PDE2, CEK2, CMP1, CTRG_05102, NDT80, CTN3, YPT72, CTRG_04767, ARC40, SFL2, RPL16A, ERG3, SEC3

GO term: cellular response to biotic stimulus
Any process that results in a change in state or activity of a cell (in terms of movement, secretion, enzyme production, gene expression, etc.) as a result of a biotic stimulus, a stimulus caused or produced by a living organism.
Identifier: GO:0071216
Parent terms: is a response to biotic stimulus; is a cellular response to stimulus
